GO term: platelet formation
Species: Gallus gallus
Database: Gene Ontology annotations
Description: The process in which platelets bud from long processes extended by megakaryocytes.
Identifier: GO:0030220
Synonyms: platelet extrusion
Parent terms: is a myeloid cell differentiation; is a anatomical structure formation involved in morphogenesis; part of platelet morphogenesis
Aspect: biological process
Evidence codes: IBA biological aspect of ancestor; IEA electronic annotation; ISS sequence or structural similarity

Genes annotated directly (7):
- MPL (MPL proto-oncogene, thrombopoietin receptor): involved in, IBA
- ZFPM1 (zinc finger protein, FOG family member 1): involved in, IEA
- MYH9 (myosin, heavy chain 9, non-muscle): involved in, IEA; ISS PMID:1912569
- TUBB1 (tubulin beta 1 class VI): involved in, IEA
- NBEAL2 (neurobeachin like 2): involved in, IBA; IEA
- PTPRJ (protein tyrosine phosphatase, receptor type J): involved in, ISS
- TPM4 (tropomyosin 4): involved in, IEA
